neuromuscular process controlling balance
Gallus gallus, Gene Ontology annotations

Any process that an organism uses to control its balance, the orientation of the organism (or the head of the organism) in relation to the source of gravity. In humans and animals, balance is perceived through visual cues, the labyrinth system of the inner ears and information from skin pressure receptors and muscle and joint receptors.

Identifier: GO:0050885
Parent terms: is a neuromuscular process
Child terms with annotated genes: equilibrioception (6)
Aspect: biological process
Evidence codes: IEA electronic annotation

Genes annotated directly (3):
- USH1C (USH1 protein network component harmonin): involved in, IEA
- PAFAH1B1 (platelet activating factor acetylhydrolase 1b regulatory subunit 1): involved in, IEA
- CNTNAP1 (contactin associated protein 1): involved in, IEA

Further genes annotated to more specific terms (5):
CDH23 CLRN1 MYO7A PCDH15 USH1G
